Transcription factor: ZNF135 (zinc finger protein 135)
Species: Homo sapiens
Database: ChEA3 tissue library, pancreas
Content: genes co-expressed with the factor in samples of this tissue

Co-expressed genes (300):
SOX6, WNK3, ZNF660, NCAM1, CYP4V2, JAKMIP2, UNC79, MEIS1, CSRNP3, PAK3, TTC3, RAB3B, MYO3A, STXBP4, CACNA1D, RAB3C, GRIA3, ESRRG, ZKSCAN7, FRY, A1CF, FGF12, TMOD2, FRRS1L, CEP126,
ZFP14, MAGI2, FOXP2, ST8SIA3, CACNA1A, MAPK10, PPP1R9A, NRXN1, ZDHHC21, WDFY3, MEIS2, AK9, SSBP2, PGR, GRIK2, ZNF641, CADPS, NAV1, SCN3B, PCDH17, CHST9, RUNX1T1, HS6ST3, APC, NOL4,
ENPP1, LINGO2, SLC25A53, TBCK, PURA, KRABD2, SCN3A, SETBP1, MTMR7, PDE4DIP, KCNJ6, NPAS3, ZNF397, RALGPS1, PDE3B, RAB3IP, ETFDH, NLGN1, DACH1, SECISBP2, SATB1, PCLO, FAP, EPB41L3, RIMS2,
TTC17, VWA5A, ICA1L, SYNJ2BP, RUFY3, ZNF781, SNAPC3, RAPGEF4, PAX6, ETV1, ATP9A, KSR2, ZNF280D, NFASC, MBD5, SOX5, TP53BP1, ICA1, AP3B2, KIF3A, GRK3, ZNF33A, ST18, ARHGAP24, PEG3,
SAMD12, RAB2B, ZDHHC15, RTN1, FAR2P2, SEC31A, EYA3, SRSF12, TSPYL3, ZNF253, CACNB2, PAPPA2, ZKSCAN1, NBEA, HTR1F, STK32A, HYDIN2, ANKS1B, ELAPOR1, FNDC3A, GNAI1, CLSTN2, SNTG1, ARHGEF9, KANK1,
ASXL3, ENAM, MAP1B, CNKSR3, PCDHA5, EYS, KLHL3, ZBTB20, CYP2C8, SIM1, SNX29, TMEM178B, TNRC6B, SMARCA2, RADX, ARFGEF3, DZIP3, GALNT13, GCH1, PLA2G4C, ABCA5, EML6, PRICKLE2, CACNA2D2, TRIM2,
KCNB2, BRD10, ZSWIM5, ITPR1, CD200, MIA2, ACACB, GRIA2, MPDZ, PIAS1, SORBS2, CTA-246H3.8, SLC6A4, IRAK4, ARMH4, SENP7, ASB8, ARMCX3, TENM4, NCOA1, TDRD6, ZNF462, RCAN3, TMEM236, ISL1,
RNF180, LONP2, RIC3, NMNAT2, SSTR2, MAP2, CERKL, NAIP, PARM1, GSTA4, PDZD2, FXYD6, FNBP1L, AGBL4, KIDINS220, NR3C2, STMN2, TTC39A, SV2A, ZNF626, EPC1, ZNF382, ZNF542P, VPS13C, DENND4C,
RAB3GAP2, MAN1C1, ABCC9, ARID1B, NOVA1, TNR, DNAJC18, SCN8A, DAAM1, PLPP5, RALGAPA2, ENPP2, ADGRG5, FAM153CP, SLC4A8, TDRP, STXBP1, GABRB3, MAGI1, CBR4, STXBP5, OSBPL6, GAD2, TMEM196, MICU3,
PHYHIPL, CTD-2554C21.2, TRMT9B, TNKS, RGS17, ARMCX4, HELZ, MYO5A, CDH10, CARF, DPP6, PPM1K, SERPINA10, MSI2, PBRM1, DSCAM, VPS13A, HECW2, ATP10D, RAB9B, ZNF836, PCM1, PROX1, CLOCK, VLDLR,
KCNN3, SEMA5A, DMXL2, YPEL2, ZNF662, UNC13A, ACTR3C, MTCO3P35, LDLRAD4, PGBD5, FAM135A, GRM4, KCNJ8, ZNF540, IFFO1, AGO3, RPS6KA6, PLAGL1, DOP1A, ABHD18, YIPF6, ZNF334, FGF14, EPHX2, EPM2AIP1,
KIF1B, WDR7, HOOK1, ZNF618, TMEM130, ARNT2, POGZ, RGS7, DTNA, PLCB4, ZNF280B, PTPRT, TENM1, WDFY2, CACNA1C, SEMA6D, ELAVL4, SGSM1, TBC1D30, CLCC1, NRCAM, MAML3, ST3GAL6, FGD4, PLPPR1
